PATZ1 (POZ/BTB and AT hook containing zinc finger 1)
Homo sapiens, ChEA3 tissue library, lymphatic

Content: genes co-expressed with the factor in samples of this tissue

Co-expressed genes (300):
SEPTIN9, APBB1IP, ATXN7L3, BMF, VAV1, TRIM41, TATDN2, EHMT2, RCC2, CARMIL2, PBX2, ATP2A3, RNF220, PPP6R1, TCF3, CTCF, ZBTB18, RBM38, SBF1, AKT2, OBSCN, TLK2, MTMR1, CLUHP3, IKZF3,
WDTC1, MSL2, FMNL1, CDK13, EP400, PRR12, SUZ12, NUMA1, ACIN1, PLEKHM2, RBM5, KDM3B, SYK, CTDNEP1, CARD11, SLC35E2B, ETS1, NREP, PAN2, MLLT6, SMARCA4, HIVEP3, VHL, FAM53B, LBH,
LRCH4, INCENP, USP11, PRKD2, USP19, ADORA2A, H1-10, ARHGEF2, SH3BP1, RNASEH2B, SMARCD1, NUP210, DCAF15, TTC24, CHD4, MAPKAPK5, UBTF, PAXIP1, EPHB6, KDM4B, DNM2, UBE2O, CPSF7, PSPC1, SSTR3,
RAVER1, UPF1, DGKD, GGA2, SRSF9, PELP1, GRAP2, CRAMP1, FBH1, E2F5, LDB1, SIDT1, PLEKHO1, USP7, RNF44, KLC2, CIB2, JADE2, MTA1, STAT6, SLC7A3, U2AF2, TRBV7-2, CBFA2T3, DENND6A,
EEIG1, PRRC2A, MSI2, SETD1A, ARHGEF1, ELFN2, SSRP1, ARID1A, GLCCI1, FBRS, RPTOR, EPB41, CFAP44, LSM14B, ATP1A3, ACSS1, ZCCHC3, PRKCB, ZBED5, ZNF439, FAM78A, TRBV12-4, DCAF16, HPS4, PDE7A,
TADA2B, PLEKHA2, RAB11FIP4, MAP3K14, UBP1, RASAL3, KDM2B, KMT2B, CHD3, MYB, CTD-2207O23.3, FBXO41, MBTD1, SFPQ, PACS1, RRN3P1, GRK3, SMARCD2, MARK2, ARHGAP45, NDST2, CCDC88B, PAXBP1, ATXN2L, CBX4,
SYMPK, ING5, SMPD3, WDR81, TERT, ZNF101, FBXO46, RNF31, CTB-133G6.1, CNIH2, RALGPS1, CDK12, ARMH1, RBM33, BTBD2, HNRNPU, ANKHD1, AMPD3, GRK6, GMEB2, SIT1, WAS, PPP2R3B, BTG1, ACSF3,
PCP2, TRBV7-8, ZNF316, SCAND2P, IL36A, RPL23AP42, PHRF1, DNASE1, TRBV6-1, EHBP1L1, PRPF8, MYO9B, TRBV4-2, MEF2D, HNRNPUL1, RASGRP2, INTS3, SAFB2, LY75, VIPR2, TRIM56, ZNF395, GOLGA2P5, NCOA5, CEP250,
CNOT3, CSK, SLC7A7, EPC1, NCK2, PI4KA, CSNK1G2, PTMA, SETD1B, NFATC2IP, CYP2U1, GIGYF1, RBM26, STOX1, ZNF385C, EVL, NIN, WDR82, DGKA, RBM15B, TRRAP, RP11-488L18.4, CD79A, PITPNM1, PLEKHF2,
CYFIP2, TAF1, CD1C, TRBV5-6, ZBTB12, ABR, TIAL1, TMEM268, SNRNP200, SH2B1, TXLNB, TRBV13, PCGF3, EDEM1, TRBV20-1, USF2, EEF1D, UNK, CELF1, RABEP1, KANSL1, TTC9, TRBV9, MED28, ATP13A1,
HNRNPUL2-BSCL2, CCAR2, RBM12B, SPPL3, CD1D, LEF1, SF1, ZNF740, TRBV12-3, TTC7A, MAP4K2, HNRNPL, PIK3C2B, ADCY10P1, MED26, CXXC5, LMNB1, ZFP62, CHMP7, ATOSA, TRIM52, PTP4A2, HNRNPD, TRIM28, KCNA1,
TRBV7-9, MEN1, GRK2, ARL5C, PPM1M, AL034550.1, SLCO5A1, PDE6B, MED13L, OGA, CMTR1, ZBTB44, KHDRBS1, IL21R, PPP6R2, CALN1, TMPO, STIM2, TRBV6-5, PSIP1, THAP12, FCGBP, ANKRD13A, PPP1R9B, DNMT3L
